Organism: Bos taurus
Source: Gene Ontology annotations
Aspect: biological process
Evidence codes: IEA electronic annotation

Genes annotated directly: involved in, IEA (6):
SCAF11, SRSF10, SRSF12, RBM17, SNRNP40, A0A3Q1M2Z2

Further genes annotated to more specific terms (216):
TFIP11, PRP4K, PRPF18, LOC112447595, QKI, EFTUD2, PRPF6, USP4, CLASRP, PRPF31, GEMIN6, RBM44, SDE2, RBM14, LOC538435, PAXBP1, ILF3, DHX9, LSM3, SF3B5, U2AF1, RSRC1, SNRPB, CWF19L2, UBL5,
DNAJC17, SETX, COIL, F1N235, CWC25, CDC40, PRPF38B, SRSF1, HNRNPM, SRPK3, SNRPD1, PLRG1, RBMXL2, CLNS1A, SNRPE, PAAF1, NOVA2, DHX8, SNRPF, USP49, RNPC3, LSM6, CWF19L1, SNU13, SRSF6,
LUC7L2, DDX23, BUD31, LOC781499, Bos taurus (cattle) U1 spliceosomal RNA (ENSBTAG00000064858.1), Bos taurus (cattle) U1 spliceosomal RNA (ENSBTAG00000045364.2), LUC7L3, DDX20, NCBP2, YJU2, SNRPD3, SMU1, Bos taurus (cattle) U1 spliceosomal RNA (ENSBTAG00000044742.2), MFAP1, ESS2, LSM5, SYF2, SNIP1, NOL3, SF3B6, RNPS1, LOC112444378, CDK13, WBP4, LSM4,
SCNM1, KHDC4, DDX5, MAGOHB, SNRNP200, A0A3Q1MD54, CACTIN, DDX17, SRPK2, GEMIN5, XAB2, PHF5A, PRPF3, LOC107132243, LOC614922, Bos taurus (cattle) U4 spliceosomal RNA (ENSBTAG00000044452.3), CWC15, SLIRP, SFPQ, SNW1, AAR2, METTL14, A0A3Q1LJJ1, PRPF8, RBM8A,
STRAP, TRA2B, SNRPN, LOC112442108, G5E5I0, METTL16, YJU2B, USP39, BUD13, LOC112442112, LOC534630, SNRNP70, RBM5, DDX46, PRMT7, GPKOW, ZMAT2, CENATAC, DHX38, SNRPD2, GEMIN8, LOC112448641, LOC112441915, RBM6, LOC785761,
AQR, A0ABI0NQ32, ZRSR2Y, RNF113A, PRPF40B, SART1, PUF60, A0A3Q1M5G4, LOC100848353, RBMX2, Bos taurus (cattle) U4 spliceosomal RNA (ENSBTAG00000044700.3), LOC112448176, F1ME11, RBM20, LOC107131530, TXNL4A, CWC22, SNRNP35, ISY1, HNRNPA1, SLU7, PRMT5, HNRNPUL2, RBM48, Bos taurus (cattle) U4 spliceosomal RNA (ENSBTAG00000044700.2),
Bos taurus (cattle) U4 spliceosomal RNA (ENSBTAG00000044452.4), CASC3, SF3B4, PSIP1, CDC5L, GEMIN2, SF3B1, TXNL4B, DCPS, PPIL1, SF3B2, GCFC2, SF3B3, A0ABI0P5H1, PRPF40A, CELF3, LOC112442478, F1MBW4, DDX39B, DDX41, LOC112442676, A0A3Q1LQK3, HNRNPA2B1, PRPF4, CTNNBL1,
NCBP1, U2AF1L4, SMN2, ZCRB1, SNRPC, SF3A3, LOC508834, SNRPG, HTATSF1, SNRPA1, SNRNP25, SF3A2, PRPF38A, LSM7, METTL3, GEMIN4, BCLAF3, LOC112445002, EIF4A3, CRNKL1, SNRPA, Bos taurus (cattle) U4 spliceosomal RNA (ENSBTAG00000043625.2), SF3A1, LSM8, TSSC4,
PQBP1, LOC107132556, Bos taurus (cattle) U4 spliceosomal RNA (ENSBTAG00000043625.3), LOC107132228, DHX16, SF1, A0A3Q1M0D1, RBM22, PRPF19, SNRPB2, ZRSR2, PPIE, GEMIN7, NUCLEOLIN, LUC7L, A0A3Q1LTK1

GO term: RNA splicing, via transesterification reactions
Splicing of RNA via a series of two transesterification reactions.
Identifier: GO:0000375
Parent terms: is a RNA splicing
Child terms with annotated genes: RNA splicing, via transesterification reactions with bulged adenosine as nucleophile (220)
